Compound: LY-255283
Species: Homo sapiens
Database: DSigDB
Evidence: ChEMBL activity

Targets (4):
- ALOX15 (arachidonate 15-lipoxygenase): Potency 19952.6 nM
- CYP3A4 (cytochrome P450 family 3 subfamily A member 4): Potency 10000.0 nM
- HPGD (15-hydroxyprostaglandin dehydrogenase): Potency 19952.6 nM
- TSHR (thyroid stimulating hormone receptor): Potency 19952.6 nM
